Organism: Homo sapiens
Source: Human Phenotype Ontology gene annotations

Genes with this phenotype in their diseases (30):
- ALS2 (alsin Rho guanine nucleotide exchange factor ALS2): juvenile primary lateral sclerosis (OMIM:606353)
- ANO10 (anoctamin 10): Adult-onset autosomal recessive cerebellar ataxia (ORPHA:284289, frequent)
- ATN1 (atrophin 1): Dentatorubral pallidoluysian atrophy (ORPHA:101, frequent)
- ATP2B3 (ATPase plasma membrane Ca2+ transporting 3): X-linked non progressive cerebellar ataxia (ORPHA:314978, frequent)
- CACNA1A (calcium voltage-gated channel subunit alpha1 A): episodic ataxia type 2 (OMIM:108500)
- CACNA1G (calcium voltage-gated channel subunit alpha1 G): Spinocerebellar ataxia type 42 (ORPHA:458803, frequent); spinocerebellar ataxia type 42 (OMIM:616795, 6/15)
- DAGLA (diacylglycerol lipase alpha): benign paroxysmal tonic upgaze of childhood with ataxia (OMIM:168885, 7/9)
- FMR1 (fragile X messenger ribonucleoprotein 1): fragile X-associated tremor/ataxia syndrome (OMIM:300623)
- GJB1 (gap junction protein beta 1): X-linked progressive cerebellar ataxia (ORPHA:1175, frequent)
- KCND3 (potassium voltage-gated channel subfamily D member 3): spinocerebellar ataxia type 19/22 (OMIM:607346, 12/21)
- KIF1A (kinesin family member 1A): hereditary spastic paraplegia 30B (OMIM:620607, 3/14)
- PIK3R5 (phosphoinositide-3-kinase regulatory subunit 5): Spinocerebellar ataxia with axonal neuropathy type 2 (ORPHA:64753, frequent)
- PMPCA (peptidase, mitochondrial processing subunit alpha): autosomal recessive spinocerebellar ataxia 2 (OMIM:213200)
- PRDX3 (peroxiredoxin 3): spinocerebellar ataxia, autosomal recessive 32 (OMIM:619862, 4/5)
- PRKCG (protein kinase C gamma): Spinocerebellar ataxia type 14 (ORPHA:98763, occasional)
- RAB3A (RAB3A, member RAS oncogene family): Spinocerebellar ataxia 52 (OMIM:621535, 20/21)
- RFC1 (replication factor C subunit 1): cerebellar ataxia with neuropathy and bilateral vestibular areflexia syndrome (OMIM:614575, 27/27)
- RFC4 (replication factor C subunit 4): Morimoto-Ryu-Malicdan neuromuscular syndrome (OMIM:621010, 1/9)
- RNF170 (ring finger protein 170): spastic paraplegia 85, autosomal recessive (OMIM:619686, 4/4)
- RUBCN (rubicon autophagy regulator): autosomal recessive spinocerebellar ataxia 15 (OMIM:615705, 3/4); Autosomal recessive cerebellar ataxia-epilepsy-intellectual disability syndrome due to RUBCN deficiency (ORPHA:404499, frequent)
- SCYL1 (SCY1 like pseudokinase 1): Acute infantile liver failure-cerebellar ataxia-peripheral sensory motor neuropathy syndrome (ORPHA:466794, frequent)
- SETX (senataxin): Spinocerebellar ataxia with axonal neuropathy type 2 (ORPHA:64753, frequent); spinocerebellar ataxia, autosomal recessive, with axonal neuropathy 2 (OMIM:606002)
- SPG11 (SPG11 vesicle trafficking associated, spatacsin): Autosomal recessive spastic paraplegia type 11 (ORPHA:2822, frequent)
- STUB1 (STIP1 homology and U-box containing protein 1): Autosomal recessive cerebellar ataxia due to STUB1 deficiency (ORPHA:412057, very rare)
- TMEM106B (transmembrane protein 106B): leukodystrophy, hypomyelinating, 16 (OMIM:617964, 1/4)
- TPP1 (tripeptidyl peptidase 1): Childhood-onset autosomal recessive slowly progressive spinocerebellar ataxia (ORPHA:284324, frequent); autosomal recessive spinocerebellar ataxia 7 (OMIM:609270, 1/6)
- TUBA4A (tubulin alpha 4a): spastic ataxia 11, autosomal dominant (OMIM:621226, 13/18)
- UCHL1 (ubiquitin C-terminal hydrolase L1): spastic paraplegia 79A, autosomal dominant, with ataxia (OMIM:620221, 16/31)
- XRCC1 (X-ray repair cross complementing 1): spinocerebellar ataxia, autosomal recessive 26 (OMIM:617633, 1/1)
- ZFYVE26 (zinc finger FYVE-type containing 26): Kjellin syndrome (ORPHA:100996, occasional)

Further genes annotated to more specific terms (1):
TMEM240

Phenotype: Saccadic smooth pursuit interruptions
An abnormality of tracking eye movements in which smooth pursuit is interrupted by an abnormally high number of saccadic movements.
Identifier: HP:0001152
Synonyms: Saccadic pursuit movements; Saccadic slow pursuit; Saccadic smooth pursuit
Parent terms: is a Abnormality of ocular smooth pursuit
Child terms with annotated genes: Microsaccadic pursuit (1); Intermittent microsaccadic pursuits (2)
